Transcription factor: Ctr9 (CTR9 homolog, Paf1/RNA polymerase II complex component)
Species: Mus musculus
Database: TFLink, small- and large-scale evidence

Targets (1201):
Mfsd2b, Zfp619, Paxip1, Rcc1, Rbm39, Inpp5e, Rpl7, Zzef1, Reep2, Wbp2, Eci1, Ralgps2, Tmem179b, Vps16, Sra1, Tdrd3, Papola, Kank2, Arhgef1, Ccdc138, Prx, Actb, Zfand1, H1f2, Tsg101,
Dcp2, Trim46, Tor1aip1, Ranbp17, Jade3, Cnbp, Mxi1, Ptpn6, Ccdc157, Hdac1, Sipa1, Pop5, Ftl1, Spmip11, Trim41, Naa35, Rusc1, Ube2k, Itfg2, Rmc1, Rad23a, Sirt7, Slc25a5, Ccdc62, Snrpe,
Gp5, Bacc1, Snta1, BC029722, Kcnd1, Epha2, Arf1, Dennd2c, Arih1, Ccdc163, Nras, Cfap53, Gja4, Cdh24, Pnma1, Thap1, Znhit1, Cfap251, Kat2a, Gskip, Pde4dip, Ccdc59, Luc7l, Usp10, Unc119,
Pacs1, Zmynd8, Ypel5, Mcm3ap, H4c1, Lrrc24, Soat1, Kctd9, Mt-Cyb, Nudt16l1, E4f1, Ankrd60, Rps10, Son, Cox18, Ube4b, Ddx23, Rragc, Trmt1, Kmt2e, Slc35a2, Shisa7, Nabp2, Lrrc28, Greb1l,
Nr2c2, Morc3, Rnf141, H2ac20, Prdx1, Blvra, Naa60, Ganab, Ttc36, Odr4, Lnpep, Orc5, Zbtb37, Irf9, Znhit2, Akt2, Tgif2, Mapkbp1, Tor1a, Mindy1, Xkr8, Baz2b, Mmaa, Ift80, Tigd3,
Elmo3, Ppp2r3d, Nfyb, Shkbp1, Csrp2, Cops7a, Snx9, Rps9, Rasgrp2, Ppp1cc, Rpl15, Rpl11, Slc25a2, Park7, Zbtb22, Fbxl5, Cdca2, Zbtb11, Gm37988, Taf1, Ralgds, Lefty2, Pcyt2, Scamp4, Cisd3,
Scg5, Plscr3, Ap3m1, Clk2, Tm6sf2, Fance, Fmc1, Cbl, Sox12, Gm1123, Phtf1, Eogt, Eml3, Ulk3, Bag6, Disp2, Copg1, Chtop, 9430015G10Rik, Slc1a5, Pltp, Fyttd1, Rnf13, Myg1, Rpl21,
Zfp410, Rpl27, Sfi1, Naa38, Itga6, Tdrd12, Alkbh7, Mettl25b, Ptp4a1, Pygo2, Otud1, Chmp2a, Ssh3, Nat10, Bcar3, Hmces, Naa10, Slc38a1, Leprot, L3mbtl2, Rhbdl1, Srsf10, Pom121l2, Map3k1, Acsl3,
Ppp3ca, Mvp, Tmpo, Tpr, Pcnp, Prpf4b, Hsf5, Uba1, Myo10, Flot2, Ttll4, Zfp1006, Gfpt1, Ubb, Tmem35b, Rab26, Map3k12, Plpp1, Cmtr1, Ctxn1, Zpbp, Med22, Diablo, Epas1, Mtln,
Rbm4, Borcs8, Cyb5r3, Bud13, Efnb2, Eif4a2, Trim6, Rex1bd, Ube2q1, Vrk3, Zfp292, Tmem79, Cimip2a, Cog1, Ksr2, Fbxl17, Rev1, G2e3, Ipmk, Nt5c3b, Mbd3, Fbxo5, Gpaa1, Gm20604, Vamp1,
Naprt, Dnajb14, Gm10719, Fam131a, Zc3h10, Polr2f, Clta, Lrsam1, Pggt1b, Ddx19b, Hnrnpl, Gcn1, Dnajc5, Ep400, Pnpla7, Grhl2, Eef1g, Zfp473, Ccdc88a, Mmachc, Ddias, Taok2, Gmip, Tmem39a, Tom1,
Mgat2, Rpl9, Sfpq, Sack1g, Sde2, Tmem201, Amigo3, Paip2, Jade1, Pate2, Btbd9, Gm10720, Strada, Ptprs, Hmg20b, Tmem38a, Hdhd2, Man2b1, Dyrk1b, Pcnx4, Zfp82, Wdfy1, Znfx1, Scrib, Srebf1,
Zfp513, Bltp3a, Ptp4a2, Gas2, Hnrnpk, Camta1, Lrif1, Rnpc3, Gm5113, Araf, Rps23rg1, Cd320, Afmid, Cd68, Nfkbil1, Myl12b, Slc27a3, Pfas, Tti2, Arhgap21, Cfap69, Baiap2l2, Arf4, Gm20715, Gm10715,
Klhl35, Mterf3, Trpm8, Bclaf3, Yars2, Sod2, Ash2l, Cntrl, Btf3, H2ac8, Tfg, Nrn1l, Ccne2, Dcaf8, Nop2, Tpd52, Rala, Psip1, Klhdc10, Selenok, Ing5, Rps2, Ccne1, Timmdc1, Supt16,
Pms2, Mycn, Dtwd2, Stip1, Spg11, Chd8, Exo1, Pabpn1, Pisd, Ppcdc, Pcna, Ipo5, Iah1, Ndufaf3, Zfp653, Hdhd3, Rhbdd3, Gnb2, Usf2, Rnf38, H2az1, Arhgap27, Dnai7, Slc12a6, Nxf1,
Dnajb4, Vps28, Cyb5d1, Stap2, Spc25, Hcfc1r1, Rnft1, Ddx39a, Kat8, Pcid2, Pdhb, Dap3, Kdm4c, Gtpbp10, Uba2, Hlcs, Atp5f1c, Cdk7, Srsf5, Atf7ip, Pkmyt1, Cdo1, Rpl3, Cenph, Them4,
Stpg2, Qki, Man2c1, Vps4a, Tmem270, Srr, Jpt2, Rbm47, Nceh1, Tstd1, Oxnad1, Apbb3, Fads6, Ddah2, Mcm6, Ttc39d, Cnot8, Gm10382, Gstcd, Rpl28, Dppa5a, Cnih2, Tmem41a, Cds2, Sphk2,
Ubxn6, Ccnb2, Ino80, Cox7a1, H2ac18, Marveld2, Arhgef25, Aldoc, Rab11b, Gdpd3, Zfp696, Klhl10, H2bc4, Topors, Rnaseh2a, Sumf2, Nubp1, Spag8, Asb1, Taf1d, Slc75a1, Wdr4, Polr2a, Gnpnat1, Dhx30,
Klf10, Serhl, Zfp106, H2bc21, Nmnat1, Mbtps2, Akt1s1, Bbs10, Gm11175, Tet1, Slc17a9, H2ac7, Arid1a, Spty2d1, Tmem106a, Sppl2a, Prr7, Rab18, Mcm10, Ubc, Bbs1, Gm21992, Dvl2, Kmt5a, Trim37,
Sgo1, Anxa3, Kpna2, Dnaja1, Thg1l, Fut8, Slc72a1, Ints5, Zfp597, Rnf44, Eif4g2, Limk2, Atat1, Katnal2, Tssc4, Tob2, Il6, Il4i1, Tcf7, Unc13d, Tmem168, Srcap, Tor1aip2, Mgme1, Mrps18b,
Tmem237, Amdhd2, Klhl13, H2ac21, Maml1, Rplp0, Pdf, Cul7, Wwp2, Trim13, Mipol1, Zfp281, Spag1, Hdlbp, Adnp, Pdcl, Dph3, Erlin1, Asb3, Ing4, Slc35h1, Drg2, Lefty1, H2ac6, Tarm1,
Coq8b, Zfyve1, Tspoap1, Capn15, Pigo, Oxct1, Fam135a, Zfp384, Ints12, Hmmr, Fam193a, Prr12, Mus81, Lzic, Zbtb6, Cand1, Slc2a1, Otub1, Ctnna3, Hsp90aa1, Lmln, Rps15, Chek1, Ube2n, Zfp219,
Unk, Clcn4, Pcmt1, Fbxo46, Sgf29, Mef2b, Hsd17b8, Pdcd2, Gng13, Sipa1l1, Trp53inp1, 2410002F23Rik, H2ac12, Rps11, Pofut4, Apc2, Eef1a1, Gtf2e2, Gm11168, Pole4, Lmf2, Adgre5, Pdrg1, Nkiras1, Lias,
Ccser2, Cop1, Elk4, Anks3, Rnf151, Med28, Fdft1, Lasp1, Diaph1, Stam, Golga1, Wdr5b, Zfp593os, Fam227b, Timm13, Cd2ap, Fam98c, Tyro3, Tuba1b, Crebzf, Kxd1, Tssk6, Polr3gl, Gramd2a, Sbno2,
Lyset, Uspl1, Tmem223, Adipor1, Prc1, Cep295, H2ac23, Dnajc4, Slc8a2, Fubp1, Timm23, Sigirr, Rprd2, Zdhhc20, Kat7, Septin9, Epm2aip1, Rhof, Ppp1r18, Rpl10a, Mtf2, Ticam1, Poldip3, Mtnd5, Rabgap1,
Gm10717, Arhgap35, Sec61a2, Lbhd1, Agps, Stx3, Gdi1, Setx, Pnrc2, Hmga1, Pam16, Usp48, Zglp1, Mettl25, Prcp, D8Ertd738e, Cmya5, Sart3, Coq2, Cox20, Zfp799, Ppp1r16a, Zfr2, Donson, Hip1,
Acrbp, Rpl22, Schip1, Gtf2a2, Nucleolin, Dyrk3, Ndufb6, Pld3, Txnip, Ddx41, Zfp346, Pagr1b, Asns, Ankrd2, Smg7, Tmed4, Adhfe1, Rfxank, Slc7a7, Set, Kdm4b, Opa1, Uckl1, Eef1akmt1, Ranbp1,
Gm26620, Ing1, Map1lc3b, Pcbp2, Dcps, Arih2, Eif4a1, Dixdc1, Caprin1, Ddit4, Fbxo27, Nop58, Ank1, Osbpl1a, Xpot, Slc25a36, Praf2, Rilp, H2ac15, Purb, Sanbr, Vps33a, Gbx2, Rcor2, Tbc1d17,
Iqcg, Orai3, Dcdc2b, Eif4a3, Pip4k2b, Hist1h2ap, Ago3, Ssmem1, Mtg1, Dctn1, Vps52, Dnajc11, Slc3a2, Plod3, Ppm1a, Eloc, Mtnd1, Ube2w, Trip4, Napepld, Wdtc1, Zfp13, Rps14, Tut4, Zfp74,
Pafah1b1, Smim7, Psen1, Swi5, Mrpl44, Hnrnpf, Hnrnpm, Rtn4, Ndufb10, Anp32e, Dph7, Zrsr2-ps1, Fbxo4, Osgep, Mcts2, Ing3, Lyrm9, Dbnl, Rps17, Ssc4d, Scfd1, Kctd5, Phf23, Acin1, Pdcd6,
Ncapd2, Zfp788, D2hgdh, Kin, Cox16, Prkag1, Trim65, Flot1, 4930544D05Rik, Nudt9, Ppp1r8, Bcl3, Gm21985, Atp7a, Gabarap, Rrp36, Slc16a3, Fdx2, L1td1, Huwe1, Srsf2, Tardbp, Dido1, Mrm1, Hnrnpu,
Egln2, Gpx1, Usp16, Msh4, Tex264, Utp14b, H3c1, Sbf1, Farp2, Aurka, H1f3, Rpl13a, Bola1, Rpl26, Smarcd1, Ostm1, Arsa, Mettl9, Tbk1, Azin1, Pgam5, Kcnn2, Fcer1g, Apex1, Rnf2,
Hccs, Mast1, Myl6b, Rad51, Prpf6, Birc2, Prr3, Psmd8, Cul4a, Zfp672, Vegfb, Aftph, Timm21, Cox7c, Tapbp, Hnrnpdl, Dkc1, Mmadhc, Gramd1a, Ncoa4, Rpl5, Map2k2, Ubap2, Csnk1g1, Gabpb2,
Isy1, Moap1, Rabggtb, Mrpl51, Gzmm, Smg6, Ifi30, Rpl34, Zfp646, Lysmd3, Capzb, Commd1, Pcf11, Washc1, Efhc1, Snx14, Lactb2, Smad7, B3gat3, Zic5, Nf2, Rbpj, Rps27a, Zfp81, Elk1,
Galnt2, Ppp6r1, Lck, Zfp687, Fam174c, Plppr2, Cic, Nutf2, Atp6v1e1, Pnpla6, Zfp563, Arrdc3, Mfsd11, Yy2, Edc4, 2200002D01Rik, Ing2, Kank3, Senp3, Lrrc2, Slc25a39, Smg5, Ager, Dip2b, Gm20422,
Npat, Arhgef7, Rbm4b, Marchf8, Rabl6, Ctdspl2, Micu3, Gls, Tbc1d14, Gm21028, Dlc1, Stc2, Josd2, Impdh2, Tmem81, Pomp, Tbc1d8, Vapa, Malsu1, Zfp329, Hax1, Ptms, Zfp866, Ash1l, Cep192,
Kbtbd4, Actg1, Cyb5r1, Rps27l, Lypla1, Fam151b, Scamp3, Gtpbp6, Prrt2, H2ac4, Cnih4, Ift74, Slc25a22, Vgf, Xpo1, Hmgn2, Sp3, Enah, Rgl2, Ap4m1, Snx5, Pink1, Timm29, Senp1, Brd8dc,
Zbtb45, Apbb2, Pold1, Tmem240, Larp4, Akap5, Bcas2, Ndufs3, Kansl1, Ppp2r5a, Npm3, Fam209, Ndufc2, Sinhcaf, Tpt1, Ovca2, Ldha, Stx5a, Tsc22d1, Apc, Rbm25, Upf1, Styx, Ccar2, Zfp668,
Zfp146, Wdr81, Ewsr1, Rps18, Atp5f1d, Dnmt1, Rsad1, Rad9b, Srsf11, Fam89b, Noct, Scaf11, H2ac11, Por, Cirbp, Ropn1l, 4930519P11Rik, Adat1, Pcbp1, Hagh, Trip12, Vcp, Zfp322a, Hnrnpa0, H2bc3,
Sqstm1, Snapc5, Secisbp2, Smim14, Far1, Rsph6a, Grhpr, Slc35d2, Arl6ip1, Rmi1, Nabp1, Golph3l, Gm10800, Klf3, Mtfr2, Zfp367, Atp2b1, Cdkl3, H2ac13, Cspp1, Uchl1, Rbm15b, Mnmip1, Rpl30, Pwp2,
1500011B03Rik, Rpp21, Lpcat3, Lhfpl5, Ggnbp2, Dusp28, Hdac4, Cdc20, Tbc1d23, Pkp4, H2bc12, Mageb3, Ctsk, Rubcn, Plpp5, Zfp91, Eif1, Rnf32, Cyct, Nit2, Rps8, Gnl1, Luc7l3, Fkbp15, Mkrn1,
Entrep3, Tbrg1, Zbtb20, Zfas1, Dusp12, Uap1l1, Epn1, Mterf2, Tubb5, Fbxo6, Akap8, Kif15, Rnf123, Ppp2r1a, Zfp229, Ccdc47, Rnf4, Cort, H2bc7, Urgcp, Cd2bp2, Usp21, Prdx5, Gsto2, Pih1d1,
Arhgap4, Itpr3, Rtkn2, Cc2d1a, Dpysl5, Thoc6, Rassf3, Lbr, Tbc1d7, Mat2b, Cdk12, Tdg, Zfp518a, Tmem230, Brpf3, Trpm4, Rpl35a, Wnk4, Elf1, Usp42, Ppig, Stmn1, Chd2, Cfap157, Gpr19,
Pcif1, Jmjd8, C1qbp, Erlec1, Matr3, Zscan22, Rars1, Isca1, Cldn7, Mtmr4, Dhrs11, Ap1m1, Krtcap3, Cep95, H2ac22, Rogdi, Mxd1, Elp1, Rbck1, Irf2bpl, Oma1, Rpl7a, Tex22, Trmt2a, Trex1,
Ssr2, Fgfr1op2, Tpm3, Rnh1, Zfp638, Prorsd1, Rpl12, Ube2d3, Mrpl41, Rab27a, Cacnb3, Rbm7, Syne4, Wdr62, Fis1, Bphl, Kctd15, Mcm7, Hspa8, Setd5, Smim30, Iffo1, Sf1, Mrpl12, Psmg1,
Itgb1bp1, Ccdc97, Pagr1a, Anln, Zc3h4, Cpt1b, Asxl2, Dapk3, Rpl18, Tgfbr3l, Sap25, Twf1, Ddx42, Inpp5k, Med17, Pomt1, Fbxo22, Ahdc1, Atf1, Taok3, Usp6nl, H3c2, Atxn2l, Rps29, Taf6l,
Ifrd1, Fnbp4, Bcl2l12, Akr1a1, Sack1e, Lhb, Tmco1, Raver1, Zfp143, Polg2, Nudcd2, Rps19, Mtmr10, Agfg1, Rpl36a, Prps1l3, Caprin2, Snapc3, Phf1, Mpv17, Ctnnal1, Necab3, Spaca6, Ppm1f, Gm10722,
Brme1, Pnrc1, Clhc1, Rps15a, Septin2, Taf11, Degs1, Cetn3, Tusc2, Slc31a1, Rpl6, Nucks1, Etfrf1, Ska2, Hsp90ab1, Zfp202, Epb41l4a, Abitram, Tex52, Ccdc92b, Jarid2, Atg14, Adipor2, Smoc1, Tomm40,
H2bc14
